U6 snRNA (adenine(43)-N6)-methyltransferase activity
Bos taurus, Gene Ontology annotations

Catalysis of the reaction: adenosine in U6 snRNA + S-adenosyl-L-methionine = H+ + N(6)-methyladenosine in U6 snRNA + S-adenosyl-L-homocysteine.

Identifier: GO:0120048
Synonyms: U6 snRNA m(6)A methyltransferase activity
Parent terms: is a snRNA methyltransferase activity
Aspect: molecular function
Evidence codes: IBA biological aspect of ancestor; IEA electronic annotation

Genes annotated directly (1):
- METTL16 (methyltransferase 16, RNA N6-adenosine): enables, IEA; IBA
